# regulation of mRNA stability

Organism: Aspergillus nidulans FGSC A4
Source: Gene Ontology annotations
Aspect: biological process
Evidence codes: IBA biological aspect of ancestor; IEA electronic annotation

Any process that modulates the propensity of mRNA molecules to degradation. Includes processes that both stabilize and destabilize mRNAs.

Genes annotated directly (3):
- ANIA_03919 (mRNA-binding protein NAB2): involved in, IBA; IEA
- ANIA_10164 (nuclear and cytoplasmic polyadenylated RNA-binding protein pub1): involved in, IBA
- vts1: involved in, IEA

Further genes annotated to more specific terms (26):
- ANIA_00767 (putative small nuclear ribonucleoprotein (LSM7))
- ANIA_02080 (translation termination factor GTPase eRF3)
- ANIA_02751 (protein pat1)
- ANIA_03669 (CCR4-NOT core subunit CAF40)
- ANIA_04546 (KH domain-containing protein)
- ANIA_04585 (uncharacterized protein)
- ANIA_04965 (CCR4-NOT core subunit CDC39)
- ANIA_05898 (CCR4-NOT core subunit CDC36)
- ANIA_06587 (mRNA-binding protein PUF3)
- ANIA_06695 (protein nmdA)
- ANIA_07298 (endonuclease/exonuclease/phosphatase family protein)
- ANIA_07474 (putative RNA binding protein Jsn1)
- ANIA_07492 (putative mRNA decapping hydrolase)
- ANIA_07554 (oxidative DNA demethylase)
- ANIA_07628 (CCR4-NOT core DEDD family RNase subunit POP2)
- ANIA_07746 (protein dcp1)
- ANIA_07748 (protein cutA)
- ANIA_10010 (decapping enzyme complex catalytic subunit DCP2)
- ANIA_10228 (CCR4-NOT core ubiquitin-protein ligase subunit MOT2)
- ANIA_10719 (U4/U6-U5 snRNP complex subunit LSM6)
- atp25
- ccr4
- cpcB (guanine nucleotide-binding protein subunit beta)
- LSM4
- pan2
- pan3

Identifier: GO:0043488
Parent terms: is a regulation of RNA stability; is a regulation of mRNA catabolic process
Child terms with annotated genes: mRNA stabilization (3); mRNA destabilization (24)
